Organism: Homo sapiens
Source: Human Phenotype Ontology gene annotations

Genes with this phenotype in their diseases (22):
- AKT1 (AKT serine/threonine kinase 1): Proteus syndrome (ORPHA:744, occasional)
- ANKRD55 (ankyrin repeat domain 55): Rheumatoid factor-negative polyarticular juvenile idiopathic arthritis (ORPHA:85408, frequent)
- ASAH1 (N-acylsphingosine amidohydrolase 1): Farber disease (ORPHA:333, occasional)
- ATP7A (ATPase copper transporting alpha): Occipital horn syndrome (ORPHA:198, frequent)
- BPTF (bromodomain PHD finger transcription factor): 17q24.2 microdeletion syndrome (ORPHA:529962, frequent)
- CD247 (CD247 molecule): Rheumatoid factor-negative polyarticular juvenile idiopathic arthritis (ORPHA:85408, frequent)
- COL2A1 (collagen type II alpha 1 chain): Spondylometaphyseal dysplasia, Schmidt type (ORPHA:93316, occasional)
- COL7A1 (collagen type VII alpha 1 chain): Dystrophic epidermolysis bullosa pruriginosa (ORPHA:89843, frequent)
- ESCO2 (establishment of sister chromatid cohesion N-acetyltransferase 2): Juberg-Hayward syndrome (ORPHA:2319, frequent)
- GDF5 (growth differentiation factor 5): Proximal symphalangism (ORPHA:3250, occasional)
- IL2RA (interleukin 2 receptor subunit alpha): Rheumatoid factor-negative polyarticular juvenile idiopathic arthritis (ORPHA:85408, frequent)
- IL2RB (interleukin 2 receptor subunit beta): Rheumatoid factor-negative polyarticular juvenile idiopathic arthritis (ORPHA:85408, frequent)
- LMBR1 (limb development membrane protein 1): Laurin-Sandrow syndrome (ORPHA:2378, frequent)
- MAFB (MAF bZIP transcription factor B): Multicentric carpo-tarsal osteolysis with or without nephropathy (ORPHA:2774, very frequent)
- NOG (noggin): Proximal symphalangism (ORPHA:3250, occasional)
- PAX3 (paired box 3): Craniofacial-deafness-hand syndrome (ORPHA:1529, very frequent)
- POR (cytochrome p450 oxidoreductase): Congenital adrenal hyperplasia due to cytochrome P450 oxidoreductase deficiency (ORPHA:95699, occasional)
- PSMD12 (proteasome 26S subunit, non-ATPase 12): 17q24.2 microdeletion syndrome (ORPHA:529962, frequent)
- PTPN2 (protein tyrosine phosphatase non-receptor type 2): Rheumatoid factor-negative polyarticular juvenile idiopathic arthritis (ORPHA:85408, frequent)
- PTPN22 (protein tyrosine phosphatase non-receptor type 22): Rheumatoid factor-negative polyarticular juvenile idiopathic arthritis (ORPHA:85408, frequent)
- STAT4 (signal transducer and activator of transcription 4): Rheumatoid factor-negative polyarticular juvenile idiopathic arthritis (ORPHA:85408, frequent)
- TBX3 (T-box transcription factor 3): Ulnar-mammary syndrome (ORPHA:3138, frequent)

Further genes annotated to more specific terms (149):
- ABCC6 (ATP binding cassette subfamily C member 6)
- ADAMTSL2 (ADAMTS like 2)
- ADGRG6 (adhesion G protein-coupled receptor G6)
- AEBP1 (AE binding protein 1)
- AIFM1 (apoptosis inducing factor mitochondria associated 1)
- ALDH18A1 (aldehyde dehydrogenase 18 family member A1)
- ALG12 (ALG12 alpha-1,6-mannosyltransferase)
- ANO5 (anoctamin 5)
- APC (APC regulator of Wnt signaling pathway)
- ASXL1 (ASXL transcriptional regulator 1)
- B3GALT6 (beta-1,3-galactosyltransferase 6)
- BGN (biglycan)
- BHLHA9 (basic helix-loop-helix family member a9)
- BMPR1B (bone morphogenetic protein receptor type 1B)
- BNIP1 (BCL2 interacting protein 1)
- BPNT2 (3'(2'), 5'-bisphosphate nucleotidase 2)
- CADM3 (cell adhesion molecule 3)
- CANT1 (calcium activated nucleotidase 1)
- CAPN3 (calpain 3)
- CBFB (core-binding factor subunit beta)
- CCN6 (cellular communication network factor 6)
- CHST3 (carbohydrate sulfotransferase 3)
- CHSY1 (chondroitin sulfate synthase 1)
- CLCN5 (Cl-/H+ antiporter 5)
- COG4 (component of oligomeric golgi complex 4)
- COL12A1 (collagen type XII alpha 1 chain)
- COL13A1 (collagen type XIII alpha 1 chain)
- COL25A1 (collagen type XXV alpha 1 chain)
- COL27A1 (collagen type XXVII alpha 1 chain)
- COL6A1 (collagen type VI alpha 1 chain)
- COL6A2 (collagen type VI alpha 2 chain)
- COL6A3 (collagen type VI alpha 3 chain)
- COLQ (collagen like tail subunit of asymmetric acetylcholinesterase)
- COMP (cartilage oligomeric matrix protein)
- CYP27B1 (cytochrome P450 family 27 subfamily B member 1)
- CYP2R1 (cytochrome P450 family 2 subfamily R member 1)
- DDR2 (discoidin domain receptor tyrosine kinase 2)
- DHX16 (DEAH-box helicase 16)
- DLK1 (delta like non-canonical Notch ligand 1)
- DMP1 (dentin matrix acidic phosphoprotein 1)
- DST (dystonin)
- DYM (dymeclin)
- DYNC2LI1 (dynein cytoplasmic 2 light intermediate chain 1)
- EBP (EBP cholestenol delta-isomerase)
- EIF2AK3 (eukaryotic translation initiation factor 2 alpha kinase 3)
- ENPP1 (ectonucleotide pyrophosphatase/phosphodiesterase 1)
- ERCC1 (ERCC excision repair 1, endonuclease non-catalytic subunit)
- ERGIC1 (endoplasmic reticulum-golgi intermediate compartment 1)
- ERLIN2 (ER lipid raft associated 2)
- EVC (EvC ciliary complex subunit 1)
- EVC2 (EvC ciliary complex subunit 2)
- EXOC6B (exocyst complex component 6B)
- EXT1 (exostosin glycosyltransferase 1)
- EXT2 (exostosin glycosyltransferase 2)
- EXTL3 (exostosin like glycosyltransferase 3)
- FBN2 (fibrillin 2)
- FGFR2 (fibroblast growth factor receptor 2)
- FGFR3 (fibroblast growth factor receptor 3)
- FILIP1 (filamin A interacting protein 1)
- FLNA (filamin A)
- FLNB (filamin B)
- GALNS (galactosamine (N-acetyl)-6-sulfatase)
- GDAP1 (ganglioside induced differentiation associated protein 1)
- GJA1 (gap junction protein alpha 1)
- GLB1 (galactosidase beta 1)
- GLI1 (GLI family zinc finger 1)
- GNE (glucosamine (UDP-N-acetyl)-2-epimerase/N-acetylmannosamine kinase)
- GNPTAB (N-acetylglucosamine-1-phosphate transferase subunits alpha and beta)
- GPC3 (glypican 3)
- HOXA13 (homeobox A13)
- HOXD13 (homeobox D13)
- HSPG2 (heparan sulfate proteoglycan 2)
- IDH1 (isocitrate dehydrogenase (NADP(+)) 1)
- IDH2 (isocitrate dehydrogenase (NADP(+)) 2)
- IHH (Indian hedgehog signaling molecule)
- KIDINS220 (kinase D interacting substrate 220)
- KIF22 (kinesin family member 22)
- LAMB2 (laminin subunit beta 2)
- LEMD3 (LEM domain containing 3)
- LMNA (lamin A/C)
- LONP1 (lon peptidase 1, mitochondrial)
- LRP4 (LDL receptor related protein 4)
- LTBP3 (latent transforming growth factor beta binding protein 3)
- MACROH2A1 (macroH2A.1 histone)
- MAP3K7 (mitogen-activated protein kinase kinase kinase 7)
- MATN3 (matrilin 3)
- MBTPS1 (membrane bound transcription factor peptidase, site 1)
- MECP2 (methyl-CpG binding protein 2)
- MEG3 (maternally expressed 3)
- MMP14 (matrix metallopeptidase 14)
- MMP2 (matrix metallopeptidase 2)
- MUSK (muscle associated receptor tyrosine kinase)
- MYH3 (myosin heavy chain 3)
- MYL11 (myosin light chain 11)
- NALCN (sodium leak channel, non-selective)
- NANS (N-acetylneuraminate synthase)
- NIN (ninein)
- NOTCH2 (notch receptor 2)
- NSD1 (nuclear receptor binding SET domain protein 1)
- NXN (nucleoredoxin)
- OCRL (OCRL inositol polyphosphate-5-phosphatase)
- OPA3 (outer mitochondrial membrane lipid metabolism regulator OPA3)
- PDE4D (phosphodiesterase 4D)
- PI4KA (phosphatidylinositol 4-kinase alpha)
- PIEZO2 (piezo type mechanosensitive ion channel component 2)
- PIGV (phosphatidylinositol glycan anchor biosynthesis class V)
- PITX1 (paired like homeodomain 1)
- PRG4 (proteoglycan 4)
- PRKACA (protein kinase cAMP-activated catalytic subunit alpha)
- PRKACB (protein kinase cAMP-activated catalytic subunit beta)
- PTH1R (parathyroid hormone 1 receptor)
- RAC3 (Rac family small GTPase 3)
- RBM8A (RNA binding motif protein 8A)
- RECQL4 (RecQ like helicase 4)
- RMRP (RNA component of mitochondrial RNA processing endoribonuclease)
- ROR2 (ROR family WNT receptor 2)
- RSPRY1 (ring finger and SPRY domain containing 1)
- RTL1 (retrotransposon Gag like 1)
- SALL4 (spalt like transcription factor 4)
- SCYL2 (SCY1 like pseudokinase 2)
- SETD2 (SET domain containing 2, histone lysine methyltransferase)
- SHH (sonic hedgehog signaling molecule)
- SHOX (SHOX homeobox)
- SIK3 (SIK family kinase 3)
- SLC10A7 (solute carrier family 10 member 7)
- SLC34A2 (solute carrier family 34 member 2)
- SLC34A3 (solute carrier family 34 member 3)
- SLC35B2 (solute carrier family 35 member B2)
- SLC35D1 (solute carrier family 35 member D1)
- SMOC1 (SPARC related modular calcium binding 1)
- SPG11 (SPG11 vesicle trafficking associated, spatacsin)
- TBX15 (T-box transcription factor 15)
- TBX5 (T-box transcription factor 5)
- TNNI2 (troponin I2, fast skeletal type)
- TNNT1 (troponin T1, slow skeletal type)
- TNNT3 (troponin T3, fast skeletal type)
- TONSL (tonsoku like, DNA repair protein)
- TPM2 (tropomyosin 2)
- TRAPPC2 (trafficking protein particle complex subunit 2)
- TRIP11 (thyroid hormone receptor interactor 11)
- TRPV4 (transient receptor potential cation channel subfamily V member 4)
- TUBB3 (tubulin beta 3 class III)
- UFSP2 (UFM1 specific peptidase 2)
- VDR (vitamin D receptor)
- WNT7A (Wnt family member 7A)
- XRCC2 (X-ray repair cross complementing 2)
- XYLT1 (xylosyltransferase 1)
- ZMPSTE24 (zinc metallopeptidase STE24)
- ZMYM3 (zinc finger MYM-type containing 3)

Phenotype: Abnormality of the wrist
Abnormality of the wrist, the structure connecting the hand and the forearm.
Identifier: HP:0003019
Synonyms: Abnormalities of the wrists
Parent terms: is a Abnormality of upper limb joint
Child terms with annotated genes: Abnormal wrist morphology (148); Abnormal wrist physiology (18)
